Disease: glycogen storage disease VII
Species: Caenorhabditis elegans
Database: Alliance of Genome Resources disease annotations
Description: A glycogen storage disease that is characterized by exercise intolerance, muscle cramping, exertional myopathy, and compensated hemolysis and that has material basis in homozygous or compound heterozygous mutation in the PFKM gene, which encodes muscle phosphofructokinase, on chromosome 12q13.
Identifier: DOID:11721
Synonyms: glycogenosis 7; Glycogen storage disease 7; glycogen storage disease type VII; GSD7; GSD VII; muscle phosphofructokinase deficiencies
Parent terms: is a autosomal recessive disease; is a glycogen storage disease; is a muscular dystrophy
Evidence codes: IEA electronic annotation

Associated genes (2):
- hif-1 (Hypoxia-inducible factor 1;PAS domain-containing protein): implicated via orthology, IEA based on Hif1a (Mmu)
- pfk-1.1 (ATP-dependent 6-phosphofructokinase 1): implicated via orthology, IEA based on PFKM (Hsa), Pfkm (Mmu)
